# Furunculosis

Organism: Rattus norvegicus
Source: Rat Genome Database disease ontology annotations
Evidence codes: ISO sequence orthology

A persistent skin infection marked by the presence of furuncles, often chronic and recurrent. In humans, the causative agent is various species of STAPHYLOCOCCUS. In salmonid fish (SALMONIDS), the pathogen is AEROMONAS SALMONICIDA.

Genes annotated directly (1):
- Asip (agouti signaling protein): ISO from CTD PMID:32937126

Identifier: DOID:9002053
Synonyms: Boils; Furuncle; Furuncles; Furunculoses
Parent terms: is a Fish Diseases; is a Staphylococcal Skin Infections
